GO term: L-glutamate catabolic process
Species: Pseudomonas aeruginosa PAO1
Database: Gene Ontology annotations
Description: The chemical reactions and pathways resulting in the breakdown of L-glutamate.
Identifier: GO:0006538
Synonyms: glutamate breakdown; glutamate catabolism; glutamate degradation; glutamic acid catabolic process; glutamic acid catabolism
Parent terms: is a glutamate metabolic process; is a amino acid catabolic process; is a dicarboxylic acid catabolic process; is a proteinogenic amino acid catabolic process
Aspect: biological process
Evidence codes: IEA electronic annotation

Genes annotated directly (1):
- gdhB (NAD-specific glutamate dehydrogenase): involved in, IEA
